# Glioblastoma

Organism: Mus musculus
Source: miEAA, miRWalk Diseases mature

microRNAs (4):
- mmu-miR-124-3p
- mmu-miR-137-3p
- mmu-miR-137-5p
- mmu-miR-146a-5p
